Organism: Homo sapiens
Source: Harmonizome dataset GO Biological Process Annotations 2015
Set type: biological process

Genes (11):
- ASNS (asparagine synthetase (glutamine-hydrolyzing))
- CYP11A1 (cytochrome P450 family 11 subfamily A member 1)
- EGR1 (early growth response 1)
- GATA4 (GATA binding protein 4)
- HMGCS1 (3-hydroxy-3-methylglutaryl-CoA synthase 1)
- INHBA (inhibin subunit beta A)
- NOTCH1 (notch receptor 1)
- POR (cytochrome p450 oxidoreductase)
- SRD5A2 (steroid 5 alpha-reductase 2)
- STAR (steroidogenic acute regulatory protein)
- TGFBR3 (transforming growth factor beta receptor 3)

Gene set: response to follicle-stimulating hormone
Any process that results in a change in state or activity of a cell or an organism (in terms of movement, secretion, enzyme production, gene expression, etc.) as a result of a follicle-stimulating hormone stimulus. (Gene Ontology, GO_0032354)
Link: http://amigo.geneontology.org/amigo/term/GO:0032354
